Organism: Dictyostelium discoideum
Source: Gene Ontology annotations
Aspect: biological process
Evidence codes: IDA direct assay; ISS sequence or structural similarity

Genes annotated directly (1):
- plbA (phospholipase B): involved in, IDA PMID:15193148

Genes annotated directly: acts upstream of or within, ISS (6):
plbB, plbD, plbF, plbG, plbC, plbE

GO term: phosphatidylinositol catabolic process
The chemical reactions and pathways resulting in the breakdown of phosphatidylinositol, any glycophospholipid with its sn-glycerol 3-phosphate residue is esterified to the 1-hydroxyl group of 1D-myo-inositol.
Identifier: GO:0031161
Synonyms: phosphatidylinositol breakdown; phosphatidylinositol catabolism; phosphatidylinositol degradation; PtdIns catabolic process; PtdIns catabolism
Parent terms: is a glycerophospholipid catabolic process; is a phosphatidylinositol metabolic process
